Gene list: Regulation of Hormone Metabolic Process (GO:0032350)
Species: Homo sapiens
Database: Enrichr library GO Biological Process 2026
Set type: genes annotated to a Gene Ontology biological process
Resource: http://www.geneontology.org/

Genes (9):
- DUOX1 (dual oxidase 1)
- DUOX2 (dual oxidase 2)
- DUOXA1 (dual oxidase maturation factor 1)
- DUOXA2 (dual oxidase maturation factor 2)
- FFAR3 (free fatty acid receptor 3)
- GNB3 (G protein subunit beta 3)
- STC2 (stanniocalcin 2)
- STUB1 (STIP1 homology and U-box containing protein 1)
- TCF7L2 (transcription factor 7 like 2)
